Gene set: HP_GENERALIZED_ICHTHYOSIS
Species: Homo sapiens
Database: MSigDB 2026.2.Hs, Human Phenotype Ontology
Description: Generalized ichthyosis
Exact source: HP:0007503

Members (6):
NIPAL4, ALDH3A2, LORICRIN, PHGDH, SLC27A4, PNPLA1
